NAD-dependent histone H3K9 deacetylase activity (GO:0046969)
Rattus norvegicus, miEAA, GO Annotations indirect mature

microRNAs (6):
rno-miR-9a-5p rno-miR-93-5p rno-miR-140-5p rno-miR-34a-5p rno-miR-200a-3p rno-miR-138-5p
